Organism: Drosophila melanogaster
Source: FlyBase gene groups

Members (26):
- GAA1 (Glycosylphosphatidylinositol anchor attachment 1)
- PGAP1 (Post-GPI attachment to proteins 1)
- PGAP2 (Post-GPI attachment to proteins 2)
- PGAP3 (Post-GPI attachment to proteins 3)
- PGAP5 (Post-GPI attachment to proteins 5)
- PIG-A
- PIG-B
- PIG-C
- PIG-F
- PIG-G
- PIG-H
- PIG-K
- PIG-L
- PIG-M
- PIG-N
- PIG-O
- PIG-P
- PIG-Q
- PIG-S
- PIG-T
- PIG-U
- PIG-V
- PIG-Wa
- PIG-Wb
- PIG-X
- PIG-Z

Gene group: Phosphatidylinositol glycan anchor biosynthesis genes (PIG)
Identifier: FBgg0000617
